Set: PMC3868844 F6
Species: Homo sapiens
Database: Enrichr library PFOCR Pathways 2023
Study: PMC3868844
Set type: genes read from a pathway figure of a published paper
Resource: https://pfocr.wikipathways.org/

Genes (14):
ADRA1B, ATF1, ATF1-PS, ATP11C, DEPTOR, DOP1B, EEF2K, FXYD1, GYS2, MLST8, MTOR, RICTOR, STAT1, XBP1
